Organism: Homo sapiens
Source: Gene Ontology annotations
Aspect: biological process
Evidence codes: IEA electronic annotation; ISS sequence or structural similarity

Genes annotated directly (1):
- DLL1 (delta like canonical Notch ligand 1): involved in, ISS; IEA

GO term: Notch signaling pathway involved in arterial endothelial cell fate commitment
The series of molecular signals initiated by binding of an extracellular ligand to a Notch receptor on the surface of the target cell and contributing to the commitment of a cell to an arterial endothelial cell fate.
Identifier: GO:0060853
Synonyms: Notch signalling pathway involved in arterial endothelial cell fate commitment
Parent terms: is a Notch signaling pathway; part of arterial endothelial cell fate commitment
